Gene set: protein localization to membrane (GO:0072657)
Species: Drosophila melanogaster
Database: FlyEnrichr library GO Biological Process 2018
Set type: genes annotated to a Gene Ontology biological process

Genes (37):
veli, scrib, Sec5, PIG-Wb, Arl5, arm, dop, shi, RabX4, X11L, Ttc7, dlg1, PIG-Wa, Neto, Rab3, Nup93-1, PICK1, Grip, X11Lbeta, Sec6, Sec15, Rab8, Rab10, Arl1, Cdc42,
TM9SF2, Nup54, Exo84, aPKC, sws, Mer, Sec24CD, Nup154, TM9SF4, TM9SF3, Sar1, Sec23
